Organism: Mus musculus
Source: RegNetwork

Targets (4):
Smad7, Cbx5, Sin3a, Maoa

Regulator: Klf11 (Kruppel-like transcription factor 11)
